double outlet right ventricle
Mus musculus, Rat Genome Database disease ontology annotations

Incomplete transposition of the great vessels in which both the AORTA and the PULMONARY ARTERY arise from the RIGHT VENTRICLE. The only outlet of the LEFT VENTRICLE is a large ventricular septal defect (VENTRICULAR SEPTAL DEFECTS or VSD). The various subtypes are classified by the location of the septal defect, such as subaortic, subpulmonary, or noncommitted.

Identifier: DOID:6406
Synonyms: dextrotransposition of aorta; Double Outlet Right Ventricle, Noncommitted VSD; Double Outlet Right Ventricle, Subaortic VSD; Double Outlet Right Ventricle, Subpulmonary VSD; double outlet right ventricle with subpulmonary ventricular septal defect; Taussig Bing Anomaly
Parent terms: is a dextro-looped transposition of the great arteries; is a ventricular septal defect
Child terms with annotated genes: Conotruncal Cardiac Defects (10)
Evidence codes: IAGP association of genotype and phenotype; IMP mutant phenotype; ISO sequence orthology

Genes annotated directly (18):
- Cfc1 (cryptic, EGF-CFC family member 1): IAGP from MouseDO
- Chd7 (chromodomain helicase DNA binding protein 7): ISO from ClinVar PMID:16155193
- Dll4 (delta like canonical Notch ligand 4): susceptibility, IMP PMID:34859965
- Dnaaf1 (dynein, axonemal assembly factor 1): ISO from ClinVar PMID:16199547
- Dnaaf11 (dynein axonemal assembly factor 11): ISO from ClinVar PMID:20301301
- Ece1 (endothelin converting enzyme 1): IAGP from MouseDO
- Gdf1 (growth differentiation factor 1): ISO from CTD PMID:17924340
- Gria4 (glutamate receptor, ionotropic, AMPA4 (alpha 4)): ISO from ClinVar PMID:25741868
- Isl1 (ISL1 transcription factor, LIM/homeodomain): ISO PMID:31484864
- Kmo (kynurenine 3-monooxygenase): ISO from ClinVar PMID:25741868
- Mycn (Mycn proto-oncogene, bHLH transcription factor): ISO from ClinVar PMID:25741868
- Pign (phosphatidylinositol glycan anchor biosynthesis, class N): ISO from ClinVar PMID:25741868
- Pkd1l1 (polycystic kidney disease 1 like 1): ISO from ClinVar PMID:25741868
- Scn2a (sodium channel, voltage-gated, type II, alpha): ISO from ClinVar PMID:25741868
- Setd5 (SET domain containing 5): IMP PMID:34050709
- Smad2 (SMAD family member 2): ISO from ClinVar PMID:25741868
- Yes1 (YES proto-oncogene 1, Src family tyrosine kinase): ISO from CTD PMID:24478334
- Zfpm2 (zinc finger protein, multitype 2): ISO from ClinVar PMID:25741868

Genes annotated directly: ISO from ClinVar (4):
Celsr1, Dnah6, Hecw2, Cfap46

Further genes annotated to more specific terms (10):
- Add1 (adducin 1)
- Foxh1 (forkhead box H1)
- Gata4 (GATA binding protein 4)
- Gata6 (GATA binding protein 6)
- Nkx2-5 (NK2 homeobox 5)
- Nkx2-6 (NK2 homeobox 6)
- Supt16 (SPT16, facilitates chromatin remodeling subunit)
- Tbl1xr1 (Tbl1x/y related 1)
- Tbx1 (T-box 1)
- Tbx2 (T-box 2)
